Organism: Gallus gallus
Source: Gene Ontology annotations
Aspect: biological process
Evidence codes: IEA electronic annotation

Genes annotated directly (3):
- IGF1R (insulin like growth factor 1 receptor): involved in, IEA
- CLU (clusterin): involved in, IEA
- IDE (insulin degrading enzyme): involved in, IEA

Further genes annotated to more specific terms (8):
CD36 CLTC LRP1 LRP4 LRPAP1 PICALM RAB11A TREM2

GO term: amyloid-beta clearance
The process in which amyloid-beta is removed from extracellular brain regions by mechanisms involving cell surface receptors.
Identifier: GO:0097242
Synonyms: beta-amyloid clearance
Parent terms: is a multicellular organismal process
Child terms with annotated genes: amyloid-beta clearance by transcytosis (5); amyloid-beta clearance by cellular catabolic process (5)
